Organism: Xenopus tropicalis
Source: Alliance of Genome Resources disease annotations
Evidence codes: IEA electronic annotation

Associated genes (1):
- aldh7a1 (aldehyde dehydrogenase 7 family member A1): implicated via orthology, IEA based on Aldh7a1 (Mmu), aldh7a1 (Dre)

Further genes annotated to more specific terms (1):
- plpbp (pyridoxal phosphate binding protein)

Disease: pyridoxine-dependent epilepsy
An epilepsy that is characterized by intractable seizures within the first weeks to months of life that are not controlled with antiepileptic drugs but respond both clinically and electrographically to large daily supplements of pyridoxine.
Identifier: DOID:0080768
Synonyms: EPD; PDE; pyridoxine dependency; pyridoxine dependency with seizures; pyridoxine-dependent seizures; vitamin B6-dependent seizures
Parent terms: is a autosomal recessive disease; is a early-onset epilepsy
Child terms with annotated genes: early-onset vitamin B6-dependent epilepsy 4 (1); early-onset vitamin B6-dependent epilepsy 1 (1)
